Compound: PENTACHLORONITROBENZENE
Species: Homo sapiens
Database: DSigDB
Evidence: PubChem bioassay activity

Targets (5):
- AR (androgen receptor): Potency 43.2771 uM
- CYP19A1 (cytochrome P450 family 19 subfamily A member 1): Potency 61.1306 uM
- NFE2L2 (NFE2 like bZIP transcription factor 2): Ratio Potency (uM) 9.32377 uM; Ratio Potency (uM) 18.5088 uM; Potency 24.2128 uM; Potency 24.3365 uM
- NR3C1 (nuclear receptor subfamily 3 group C member 1): Potency 30.8956 uM
- PPARG (peroxisome proliferator activated receptor gamma)
